Organism: Homo sapiens
Source: miEAA, GO Annotations indirect mature

microRNAs (387):
hsa-miR-3939, hsa-miR-1226-3p, hsa-miR-450b-5p, hsa-miR-6834-5p, hsa-miR-4796-3p, hsa-miR-5681a, hsa-miR-543, hsa-miR-1251-3p, hsa-miR-6818-5p, hsa-miR-145-5p, hsa-miR-6794-5p, hsa-miR-3174, hsa-miR-4258, hsa-miR-6871-3p, hsa-miR-4469, hsa-miR-519d-3p, hsa-miR-504-3p, hsa-miR-8057, hsa-miR-765, hsa-let-7e-5p, hsa-miR-522-5p, hsa-miR-7111-5p, hsa-miR-1908-5p, hsa-miR-6722-3p, hsa-miR-128-3p,
hsa-miR-136-5p, hsa-miR-1234-3p, hsa-miR-3135b, hsa-miR-6773-3p, hsa-miR-7113-5p, hsa-miR-6763-3p, hsa-miR-939-5p, hsa-miR-30c-5p, hsa-miR-3606-3p, hsa-miR-5093, hsa-miR-518e-5p, hsa-miR-337-3p, hsa-miR-21-3p, hsa-miR-3666, hsa-miR-6716-5p, hsa-miR-6077, hsa-miR-4648, hsa-miR-381-3p, hsa-miR-18b-5p, hsa-miR-4530, hsa-miR-331-3p, hsa-miR-6760-5p, hsa-miR-520c-3p, hsa-miR-124-5p, hsa-miR-106a-3p,
hsa-miR-4777-5p, hsa-miR-23a-3p, hsa-miR-4270, hsa-miR-10b-5p, hsa-miR-29a-5p, hsa-miR-4758-3p, hsa-miR-6764-5p, hsa-let-7b-5p, hsa-miR-5194, hsa-miR-3975, hsa-miR-561-5p, hsa-miR-519a-3p, hsa-miR-18a-3p, hsa-miR-3184-5p, hsa-miR-485-5p, hsa-miR-3920, hsa-miR-3675-5p, hsa-miR-5591-5p, hsa-miR-764, hsa-miR-4755-5p, hsa-miR-6832-3p, hsa-miR-505-5p, hsa-miR-518d-5p, hsa-miR-1301-3p, hsa-miR-93-3p,
hsa-miR-7108-3p, hsa-miR-4768-5p, hsa-miR-513c-3p, hsa-miR-6754-5p, hsa-miR-155-5p, hsa-miR-1909-3p, hsa-miR-6810-5p, hsa-miR-6732-3p, hsa-miR-6870-5p, hsa-miR-5589-3p, hsa-miR-6515-3p, hsa-miR-4724-3p, hsa-miR-5189-3p, hsa-miR-19b-3p, hsa-miR-371b-3p, hsa-miR-6884-5p, hsa-miR-150-5p, hsa-miR-125a-3p, hsa-miR-138-2-3p, hsa-miR-922, hsa-miR-1238-5p, hsa-miR-4735-3p, hsa-miR-513a-3p, hsa-miR-181a-5p, hsa-miR-134-5p,
hsa-miR-7110-3p, hsa-miR-2276-5p, hsa-miR-1915-3p, hsa-miR-3679-3p, hsa-miR-4283, hsa-miR-301b-3p, hsa-miR-890, hsa-miR-142-5p, hsa-miR-1180-3p, hsa-miR-526b-5p, hsa-miR-185-3p, hsa-miR-760, hsa-miR-20a-5p, hsa-miR-24-3p, hsa-miR-500b-3p, hsa-miR-130b-3p, hsa-miR-17-5p, hsa-miR-892a, hsa-miR-4801, hsa-miR-149-3p, hsa-miR-4784, hsa-miR-6758-5p, hsa-miR-1321, hsa-miR-3189-5p, hsa-miR-3191-3p,
hsa-miR-340-5p, hsa-miR-6090, hsa-miR-181d-5p, hsa-miR-6836-3p, hsa-miR-7158-5p, hsa-miR-23b-3p, hsa-miR-3609, hsa-miR-3619-5p, hsa-miR-193b-3p, hsa-miR-410-3p, hsa-miR-323a-3p, hsa-miR-5581-3p, hsa-miR-6778-5p, hsa-miR-216a-3p, hsa-miR-130a-3p, hsa-miR-6829-3p, hsa-miR-4635, hsa-miR-6765-5p, hsa-miR-4298, hsa-miR-4728-5p, hsa-miR-8485, hsa-miR-3144-5p, hsa-miR-5571-5p, hsa-miR-520c-5p, hsa-miR-15b-5p,
hsa-miR-624-3p, hsa-miR-618, hsa-miR-6073, hsa-miR-1261, hsa-miR-6845-3p, hsa-miR-1225-3p, hsa-miR-218-5p, hsa-miR-6894-5p, hsa-miR-550a-3p, hsa-miR-6762-3p, hsa-miR-6726-5p, hsa-miR-335-5p, hsa-miR-761, hsa-miR-454-3p, hsa-miR-375-3p, hsa-miR-4804-3p, hsa-miR-411-5p, hsa-miR-5011-5p, hsa-miR-296-3p, hsa-let-7a-5p, hsa-miR-548aw, hsa-miR-6878-5p, hsa-miR-6827-5p, hsa-miR-6883-5p, hsa-miR-503-3p,
hsa-miR-17-3p, hsa-miR-377-3p, hsa-miR-1229-3p, hsa-miR-6738-5p, hsa-miR-30e-5p, hsa-miR-766-5p, hsa-miR-4678, hsa-miR-6781-5p, hsa-miR-26b-5p, hsa-miR-1304-5p, hsa-miR-3934-3p, hsa-miR-188-5p, hsa-miR-526b-3p, hsa-miR-223-3p, hsa-miR-92a-3p, hsa-miR-4762-5p, hsa-miR-193b-5p, hsa-miR-4728-3p, hsa-miR-215-3p, hsa-miR-125b-5p, hsa-miR-29b-1-5p, hsa-miR-4639-5p, hsa-miR-6866-3p, hsa-miR-4441, hsa-miR-6734-5p,
hsa-miR-4688, hsa-miR-1343-5p, hsa-miR-5590-3p, hsa-miR-7151-3p, hsa-miR-18a-5p, hsa-miR-626, hsa-miR-106b-3p, hsa-miR-301a-3p, hsa-miR-365a-5p, hsa-miR-186-5p, hsa-miR-1914-3p, hsa-miR-874-3p, hsa-miR-1302, hsa-miR-3713, hsa-miR-3934-5p, hsa-miR-623, hsa-miR-1288-5p, hsa-miR-4446-5p, hsa-miR-6893-3p, hsa-miR-5006-3p, hsa-miR-365b-5p, hsa-miR-1233-5p, hsa-miR-1178-3p, hsa-miR-7106-5p, hsa-miR-1-3p,
hsa-miR-6873-5p, hsa-miR-16-5p, hsa-miR-6892-3p, hsa-miR-6510-5p, hsa-miR-6876-3p, hsa-miR-25-3p, hsa-miR-3652, hsa-miR-6809-3p, hsa-miR-6743-5p, hsa-miR-6807-5p, hsa-miR-455-3p, hsa-miR-4778-3p, hsa-miR-6832-5p, hsa-miR-548n, hsa-let-7c-5p, hsa-miR-1181, hsa-miR-4739, hsa-miR-3606-5p, hsa-miR-7112-5p, hsa-miR-6833-3p, hsa-miR-875-3p, hsa-miR-124-3p, hsa-miR-6791-3p, hsa-miR-6769a-3p, hsa-miR-484,
hsa-miR-125a-5p, hsa-miR-93-5p, hsa-miR-4693-5p, hsa-miR-34c-5p, hsa-miR-6837-5p, hsa-miR-6731-5p, hsa-miR-3199, hsa-miR-30a-5p, hsa-miR-6782-3p, hsa-miR-92b-3p, hsa-miR-5698, hsa-miR-106b-5p, hsa-miR-28-3p, hsa-miR-203a-3p, hsa-miR-19a-3p, hsa-miR-493-3p, hsa-miR-194-5p, hsa-miR-324-5p, hsa-miR-106a-5p, hsa-miR-6716-3p, hsa-miR-584-5p, hsa-miR-6798-5p, hsa-miR-181a-2-3p, hsa-miR-200c-5p, hsa-miR-527,
hsa-miR-28-5p, hsa-miR-4438, hsa-miR-148a-3p, hsa-miR-182-3p, hsa-miR-3662, hsa-miR-548c-3p, hsa-miR-222-3p, hsa-let-7f-5p, hsa-miR-4516, hsa-miR-194-3p, hsa-miR-4685-5p, hsa-miR-5006-5p, hsa-miR-6872-3p, hsa-miR-199a-5p, hsa-miR-4731-3p, hsa-miR-214-3p, hsa-miR-32-5p, hsa-miR-335-3p, hsa-miR-6760-3p, hsa-miR-183-5p, hsa-miR-122-5p, hsa-miR-578, hsa-miR-877-3p, hsa-miR-4753-3p, hsa-miR-323b-3p,
hsa-miR-8052, hsa-miR-8085, hsa-miR-519a-5p, hsa-miR-6789-3p, hsa-miR-5579-5p, hsa-miR-6749-3p, hsa-miR-190a-3p, hsa-miR-6856-5p, hsa-miR-4652-5p, hsa-miR-518a-5p, hsa-miR-634, hsa-miR-2467-3p, hsa-miR-652-5p, hsa-miR-370-3p, hsa-miR-4723-5p, hsa-miR-3188, hsa-miR-603, hsa-miR-526a-5p, hsa-miR-523-5p, hsa-miR-4755-3p, hsa-miR-423-5p, hsa-miR-3150b-3p, hsa-miR-6875-3p, hsa-miR-196a-5p, hsa-miR-211-5p,
hsa-miR-148b-3p, hsa-miR-367-3p, hsa-miR-204-5p, hsa-miR-30b-5p, hsa-miR-4295, hsa-miR-4716-3p, hsa-miR-7154-3p, hsa-miR-21-5p, hsa-miR-200a-3p, hsa-miR-544a, hsa-miR-501-5p, hsa-miR-6499-3p, hsa-miR-4284, hsa-miR-625-5p, hsa-miR-6508-5p, hsa-miR-615-3p, hsa-miR-300, hsa-miR-4756-5p, hsa-miR-6509-3p, hsa-miR-1277-5p, hsa-miR-642a-5p, hsa-miR-3907, hsa-miR-20b-5p, hsa-miR-4641, hsa-miR-3186-3p,
hsa-miR-3922-5p, hsa-miR-324-3p, hsa-miR-4720-3p, hsa-miR-34a-5p, hsa-miR-6784-5p, hsa-miR-4300, hsa-miR-3681-3p, hsa-miR-548ah-5p, hsa-miR-676-5p, hsa-miR-4489, hsa-miR-6785-5p, hsa-miR-4318, hsa-miR-98-5p, hsa-miR-5699-5p, hsa-miR-4430, hsa-miR-920, hsa-miR-8067, hsa-miR-3117-5p, hsa-miR-4684-5p, hsa-miR-196b-5p, hsa-miR-199a-3p, hsa-miR-6778-3p, hsa-miR-2467-5p, hsa-miR-363-3p, hsa-miR-410-5p,
hsa-miR-1226-5p, hsa-miR-519b-5p, hsa-miR-5003-5p, hsa-miR-518f-5p, hsa-miR-320a-3p, hsa-miR-29b-3p, hsa-miR-519c-5p, hsa-miR-4789-3p, hsa-miR-5001-3p, hsa-miR-30d-5p, hsa-miR-4753-5p, hsa-miR-1233-3p

microRNA set: protein dimerization activity (GO:0046983)
